CENPVL1 (Homo sapiens): relations recorded in curated interaction databases

CENPVL1 interacts with RNF4 (BioGRID) [PMID 29180619].